cellular response to histamine
Homo sapiens, Harmonizome dataset GO Biological Process Annotations 2023

Any process that results in a change in state or activity of a cell (in terms of movement, secretion, enzyme production, gene expression, etc.) as a result of a histamine stimulus. Histamine, the biogenic amine 2-(1H-imidazol-4-yl)ethanamine, is involved in local immune responses as well as regulating physiological function in the gut and acting as a neurotransmitter. (Gene Ontology, GO_0071420)

Link: http://amigo.geneontology.org/amigo/term/GO_0071420
Set type: biological process
Association: gene-biological process associations from curated gene annotations
Measurement: association by literature curation

Genes (7):
AOC1, DHX8, DIAPH1, GABRB1, GABRB2, GABRB3, GABRG2
